# PMC5292663-FEB4-7-187-s003.xls-HC3 HC4 Cds Exp Up-Gene

Organism: Homo sapiens
Source: Enrichr library Rummagene signatures
Set type: gene sets mined from supplementary tables of open-access papers
Resource: https://rummagene.com/

Labelled up (465):
AATF, ABCA1, ABCA3, ABHD4, ABHD8, ADM, ADM2, ADRM1, AEN, AGAP3, AGT, AHNAK2, AJUBA, AK9, AKAP1, AMIGO2, ANKRD1, ANKRD33B, ANKS6, ANP32B, ARHGAP1, ARHGAP10, ARHGAP31, ARL2, ARL4C,
ARMC10, ARNT2, ASNS, ATF6B, ATG101, ATG13, ATIC, ATP13A1, ATP2B1, ATP6V1B2, ATP6V1C1, ATP6V1F, ATP6V1H, AURKAIP1, AVEN, AVL9, BASP1, BCAR3, BCL2, BEX4, BIN1, BLVRB, BOLA1, BTBD2, BYSL,
CAMKK1, CAPG, CARD10, CARS1, CBS, CCDC124, CCDC22, CCDC86, CCDC92, CCRL2, CDC42EP1, CDK4, CDKN2A, CDKN2B, CEBPG, CELSR1, CEP135, CEP57, CERK, CERT1, CFAP298, CHAC1, CHCHD3, CHDH, CITED2,
CLCN7, CLDN1, CLIP1, CLIP2, CLIP4, CLN3, CMKLR2, COPS6, COQ8A, CTHRC1, CTSH, CTSK, CYGB, CYSTM1, CYTH3, DBN1, DCTN1, DDIT3, DGKI, DHODH, DHRS3, DIAPH2, DIRAS1, DISP1, DKK1,
DNLZ, DPH5, DPP4, DSE, DUSP23, DVL1, DVL1P1, EBNA1BP2, ECH1, EEIG1, EGR1, EHD3, EIF2S2, EIF3D, EIF4EBP1, EPHA2, EPRS1, ERP29, ESM1, EXOC3, EXOSC4, FAHD1, FAM167B, FAM50A, FANCE,
FASN, FBLIM1, FBXO10, FGD4, FGF5, FIG4, FKBP4, FLNC, FN3K, FNDC4, FNIP1, FOSL1, FOXRED2, FTL, GADD45A, GADD45GIP1, GALM, GALNT6, GAMT, GATA6, GCC1, GCLC, GDF15, GDF5, GDNF,
GET3, GET4, GHITM, GIT1, GLRX2, GNPDA1, GOSR1, GOT1, GPATCH8, GPNMB, GPX1, GPX4, GRAMD4, GRPEL2, GSDME, GSTO1, GTF2H1, GTF2IRD2, GTF2IRD2B, H1-0, H1-10, H2AZ1, HABP4, HGS, HHIPL1,
HINT2, HIP1R, HK1, HLX, HMGA1, HMGA2, HOXA11, HOXA7, HS1BP3, HSPA9, HSPBAP1, IDH1, IER2, IFRD1, IFRD2, IK, IKBKB, IL12A, IL17RA, IRAK1, IRF2BP1, IRS2, IRX6, ITGA3, ITPR3,
JUN, KCNG1, KCNJ2, KDSR, KHDRBS3, KIF1C, KLF11, KLF13, KLHL21, KRT86, KRTAP1-1, KRTAP1-3, KRTAP1-4, KRTAP1-5, LAS1L, LIN37, LONRF1, LRRC23, LURAP1L, MACIR, MACROD1, MAF, MAFB, MAP1S, MAP2K2,
MAPKAPK3, MBOAT7, MCOLN1, METTL13, MGLL, MID1IP1, MIEN1, MKNK2, MME, MMP14, MMP15, MNT, MON1A, MRAS, MRPL2, MRPL37, MRPL38, MRPL46, MRPL57, MRPS15, MRPS18B, MRTO4, MSANTD3, MTSS1, MYLIP,
MYO1E, NABP2, NACA, NARS1, NCKAP1, NDUFAF2, NDUFAF8, NDUFB9, NDUFS8, NFATC1, NHP2, NIBAN1, NMB, NOP10, NOP16, NPC1, NPM1, NR1D1, NRROS, NTN4, NUAK1, NUDT14, NUPR1, ODC1, ORAI1,
OSGIN1, OSR1, PACSIN3, PARD6A, PARVB, PCGF2, PCK2, PDCL3, PEPD, PGAP6, PHF3, PHGDH, PHLDA1, PHLPP1, PIK3R2, PKN1, PLCD3, PLD6, PLEKHO1, PLK2, PMAIP1, PNPLA6, PPARG, PPP1R14B, PPP1R15A,
PPP1R18, PPP1R26, PPP2R1A, PPP2R5D, PRPF19, PSAT1, PSIP1, PTGES2, PTPRF, PTPRU, PYGB, PYGO2, RAB32, RAB33A, RAB3IL1, RAB7A, RAD54L2, RALA, RANGAP1, RBFOX2, RBPMS, RBPMS2, RENBP, RETREG2, RFNG,
RHOD, RITA1, RMND1, RND3, RNF187, RNH1, RP9, RPL19, RPL36, RPL37A, RPL37AP8, RPP25, RPP38, RPS27, RPS28, RPUSD2, RRAGD, RRP15, RRS1, RSL1D1, RSL24D1, RSPO3, SACK1G, SAMD1, SCAND1,
SCD, SEMA5A, SERPINB6, SERPINB8, SESN2, SF3B2, SFRP4, SGF29, SH2D5, SH3PXD2B, SHC2, SIPA1L3, SLC1A5, SLC31A2, SLC35E4, SLC35F6, SLC38A1, SLC3A2, SLC6A8, SLC7A1, SLC7A11, SLCO4A1, SLF2, SLFN5, SMCR8,
SMG9, SMIM29, SMYD5, SNRPC, SNX8, SPHK1, SPRING1, SPSB1, SPX, SQSTM1, SRGAP1, SRXN1, SSRP1, STARD8, STC2, STEAP3, STK10, STK24, STRADB, SVIL, SYT7, TARS1, TBC1D2, TBKBP1, TFAP4,
TGFBRAP1, TIMM44, TMEM250, TMEM38B, TNFRSF12A, TOMM34, TPRG1L, TRAPPC2L, TRIB3, TRIM11, TRIM28, TRIM47, TRMO, TRMT1, TRMT6, TTC1, TTLL1, TTLL12, U2SURP, UAP1L1, UBE2E1, UBL4A, UBR4, UBXN1, UHMK1,
ULBP1, ULBP2, ULBP3, UPP1, UTP25, VAC14, VASN, VAT1, VEGFB, VEGFC, VPS11, VPS37B, WASHC5, WASL, WBP2, WDR18, WDR43, WDR45, WTIP, XAB2, XPOT, YARS1, YBX1, ZBTB40, ZCCHC14,
ZDHHC1, ZFPM1, ZHX2, ZNF184, ZNF207, ZNF282, ZNF319, ZNF358, ZNF408, ZNF592, ZNF593, ZNF622, ZNF703, ZNF768, ZNHIT2

Study: PMC5292663
